Organism: Drosophila melanogaster
Source: Alliance of Genome Resources curated wild-type expression (part 2 of 2)

Genes expressed here, continued:
- IleRS: (embryonic stage 11, RNA in situ); (embryonic stage 12, RNA in situ)
- Ilk (Integrin linked kinase): (embryonic stage 11, RNA in situ); (embryonic stage 12, RNA in situ)
- indra: (embryonic stage 11, RNA in situ); (embryonic stage 12, RNA in situ)
- Ip259: (embryonic stage 12, RNA in situ); (embryonic stage 11, RNA in situ)
- Kah: (embryonic stage 10, RNA in situ) PMID:33171098; (embryonic stage 11, RNA in situ); 1 more
- kirre (kin of irre): (embryonic stage 11, RNA in situ) PMID:11684659; (embryonic stage 11, RNA in situ) PMID:10943839
- Klp3A: (embryonic stage 11, RNA in situ); (embryonic stage 12, RNA in situ)
- kmr: (embryonic stage 11, RNA in situ); (embryonic stage 12, RNA in situ)
- kri: (embryonic stage 12, RNA in situ); (embryonic stage 11, RNA in situ)
- KrT95D (Krueppel target at 95D): (embryonic stage 11, RNA in situ); (embryonic stage 12, RNA in situ)
- kst: (embryonic stage 11, RNA in situ); (embryonic stage 12, RNA in situ)
- l(1)G0004: (embryonic stage 12, RNA in situ); (embryonic stage 11, RNA in situ)
- l(2)05287: (embryonic stage 11, RNA in situ); (embryonic stage 12, RNA in situ)
- l(2)09851: (embryonic stage 11, RNA in situ); (embryonic stage 12, RNA in situ)
- l(2)k01209: (embryonic stage 11, RNA in situ); (embryonic stage 12, RNA in situ)
- l(3)07882: (embryonic stage 11, RNA in situ); (embryonic stage 12, RNA in situ)
- La: (embryonic stage 11, RNA in situ); (embryonic stage 12, RNA in situ)
- larp: (embryonic stage 13, RNA in situ) PMID:10878606; (embryonic stage 12, RNA in situ); 2 more
- Lime: (embryonic stage 11, RNA in situ); (embryonic stage 12, RNA in situ)
- lin-28: (embryonic stage 12, RNA in situ); (embryonic stage 11, RNA in situ)
- lmd: (embryonic stage 12, RNA in situ); (embryonic stage 11, RNA in situ)
- Lmpt: (embryonic stage 11, RNA in situ); (embryonic stage 12, RNA in situ)
- Map205: (embryonic stage 11, RNA in situ); (embryonic stage 12, RNA in situ)
- Max: (embryonic stage 11, RNA in situ); (embryonic stage 12, RNA in situ)
- mbc: (embryonic stage 11, RNA in situ); (embryonic stage 12, RNA in situ)
- Mef2: (embryonic stage 11, RNA in situ); (embryonic stage 14, immunohistochemistry) PMID:7729689; 2 more
- mEFG1: (embryonic stage 12, RNA in situ); (embryonic stage 11, RNA in situ)
- Mes2: (embryonic stage 12, RNA in situ); (embryonic stage 11, RNA in situ)
- meso18E: (embryonic stage 12, RNA in situ); (embryonic stage 11, RNA in situ)
- MESR3: (embryonic stage 12, RNA in situ); (embryonic stage 11, RNA in situ)
- mge: (embryonic stage 11, RNA in situ); (embryonic stage 12, RNA in situ)
- mib2: (embryonic stage 12, RNA in situ); (embryonic stage 11, immunohistochemistry) PMID:17954605; 6 more
- MICAL-like: (embryonic stage 12, RNA in situ); (embryonic stage 11, RNA in situ)
- miple1: (embryonic stage 12, RNA in situ); (embryonic stage 11, RNA in situ)
- miple2: (embryonic stage 11, RNA in situ); (embryonic stage 12, RNA in situ)
- mir-1: (embryonic stage 13, RNA in situ) PMID:16330759; (embryonic stage 12, RNA in situ) PMID:16330759
- mir-316: (embryonic stage 13, RNA in situ) PMID:16330759
- Mpcp2: (embryonic stage 12, RNA in situ); (embryonic stage 11, RNA in situ)
- mRpL19: (embryonic stage 12, RNA in situ); (embryonic stage 11, RNA in situ)
- mRpL22: (embryonic stage 12, RNA in situ); (embryonic stage 11, RNA in situ)
- mRpL39: (embryonic stage 12, RNA in situ); (embryonic stage 11, RNA in situ)
- mRpL45: (embryonic stage 12, RNA in situ); (embryonic stage 11, RNA in situ)
- mRpL48: (embryonic stage 12, RNA in situ); (embryonic stage 11, RNA in situ)
- mRpS26: (embryonic stage 11, RNA in situ); (embryonic stage 12, RNA in situ)
- mRpS30: (embryonic stage 12, RNA in situ); (embryonic stage 11, RNA in situ)
- mRpS5: (embryonic stage 12, RNA in situ); (embryonic stage 11, RNA in situ)
- msk: (embryonic stage 11, RNA in situ); (embryonic stage 12, RNA in situ)
- Mtl: (embryonic stage 12, RNA in situ); (embryonic stage 11, RNA in situ)
- Mvk: (embryonic stage 12, RNA in situ); (embryonic stage 11, RNA in situ)
- Myo31DF (Myosin 31DF): (embryonic stage 11, RNA in situ); (embryonic stage 12, RNA in situ)
- Naa35: (embryonic stage 12, RNA in situ); (embryonic stage 11, RNA in situ)
- Nacalpha: (embryonic stage 12, RNA in situ); (embryonic stage 11, RNA in situ)
- nclb: (embryonic stage 12, RNA in situ); (embryonic stage 11, RNA in situ)
- ND-30: (embryonic stage 11, RNA in situ); (embryonic stage 12, RNA in situ)
- ND-39: (embryonic stage 11, RNA in situ); (embryonic stage 12, RNA in situ)
- ND-42: (embryonic stage 11, RNA in situ); (embryonic stage 12, RNA in situ)
- ND-SGDH: (embryonic stage 12, RNA in situ); (embryonic stage 11, RNA in situ)
- Ndg: (embryonic stage 11, RNA in situ); (embryonic stage 12, RNA in situ)
- nero: (embryonic stage 12, RNA in situ); (embryonic stage 11, RNA in situ)
- net: (embryonic stage 12, RNA in situ); (embryonic stage 11, RNA in situ)
- NetA: (embryonic stage 11, RNA in situ); (embryonic stage 12, RNA in situ)
- NetB: (embryonic stage 12, RNA in situ); (embryonic stage 11, RNA in situ)
- Neurochondrin: (embryonic stage 11, RNA in situ); (embryonic stage 12, RNA in situ)
- NHP2: (embryonic stage 12, RNA in situ); (embryonic stage 11, RNA in situ)
- NKAIN (Na,K-ATPase Interacting): (embryonic stage 12, RNA in situ); (embryonic stage 11, RNA in situ)
- Nle: (embryonic stage 11, RNA in situ); (embryonic stage 12, RNA in situ)
- Nmt: (embryonic stage 11, RNA in situ); (embryonic stage 12, RNA in situ)
- Non3: (embryonic stage 11, RNA in situ); (embryonic stage 12, RNA in situ)
- nop5: (embryonic stage 12, RNA in situ); (embryonic stage 11, RNA in situ)
- Nopp140: (embryonic stage 12, RNA in situ); (embryonic stage 11, RNA in situ)
- Nost: (embryonic stage 11, RNA in situ); (embryonic stage 12, RNA in situ)
- Nrt: (embryonic stage 12, RNA in situ); (embryonic stage 11, RNA in situ)
- Ns2: (embryonic stage 12, RNA in situ); (embryonic stage 11, RNA in situ)
- Ns3: (embryonic stage 11, RNA in situ); (embryonic stage 12, RNA in situ)
- nst: (embryonic stage 12, RNA in situ); (embryonic stage 11, RNA in situ)
- nuf: (embryonic stage 11, RNA in situ); (embryonic stage 12, RNA in situ)
- Nup50: (embryonic stage 12, RNA in situ); (embryonic stage 11, RNA in situ)
- nxf2: (embryonic stage 11, RNA in situ); (embryonic stage 12, RNA in situ)
- Nxt1: (embryonic stage 12, RNA in situ); (embryonic stage 11, RNA in situ)
- opa: (embryonic stage 12, RNA in situ); (embryonic stage 11, RNA in situ)
- org-1: (embryonic stage 11, in situ reporter) PMID:22318630; (embryonic stage 10, in situ reporter) PMID:22318630; 4 more
- orion: (embryonic stage 12, RNA in situ); (embryonic stage 11, RNA in situ)
- Orp8: (embryonic stage 12, RNA in situ); (embryonic stage 11, RNA in situ)
- Paics: (embryonic stage 11, RNA in situ); (embryonic stage 12, RNA in situ)
- path: (embryonic stage 11, RNA in situ); (embryonic stage 12, RNA in situ)
- Pax: (embryonic stage 11, RNA in situ); (embryonic stage 12, RNA in situ)
- Pcl (Polycomblike): (embryonic stage 12, RNA in situ); (embryonic stage 11, RNA in situ)
- PDCD-5: (embryonic stage 12, RNA in situ); (embryonic stage 11, RNA in situ)
- Pde11: (embryonic stage 12, RNA in situ); (embryonic stage 11, RNA in situ)
- pdgy: (embryonic stage 11, RNA in situ); (embryonic stage 12, RNA in situ)
- Pdp: (embryonic stage 12, RNA in situ); (embryonic stage 11, RNA in situ)
- PEK: (embryonic stage 11, RNA in situ); (embryonic stage 12, RNA in situ)
- peng: (embryonic stage 11, RNA in situ); (embryonic stage 12, RNA in situ)
- Pfas: (embryonic stage 11, RNA in situ); (embryonic stage 12, RNA in situ)
- Pfdn1: (embryonic stage 12, RNA in situ); (embryonic stage 11, RNA in situ)
- Phb1: (embryonic stage 11, RNA in situ); (embryonic stage 12, RNA in situ)
- PheRS-m: (embryonic stage 12, RNA in situ); (embryonic stage 11, RNA in situ)
- PIG-B: (embryonic stage 11, RNA in situ); (embryonic stage 12, RNA in situ)
- Pnn: (embryonic stage 12, RNA in situ); (embryonic stage 11, RNA in situ)
- pont: (embryonic stage 12, RNA in situ); (embryonic stage 11, RNA in situ)
- porin: (embryonic stage 12, RNA in situ); (embryonic stage 11, RNA in situ)
- POSH: (embryonic stage 11, RNA in situ); (embryonic stage 12, RNA in situ)
- PpD3: (embryonic stage 11, RNA in situ); (embryonic stage 12, RNA in situ)
- Prp16: (embryonic stage 11, RNA in situ); (embryonic stage 12, RNA in situ)
- Prx5: (embryonic stage 12, RNA in situ); (embryonic stage 11, RNA in situ)
- pths: (embryonic stage 12, RNA in situ); (embryonic stage 11, RNA in situ)
- put: (embryonic stage 11, RNA in situ); (embryonic stage 12, RNA in situ)
- pxb: (embryonic stage 12, RNA in situ); (embryonic stage 11, RNA in situ)
- pyd: (embryonic stage 11, RNA in situ); (embryonic stage 12, RNA in situ)
- qm: (embryonic stage 11, RNA in situ); (embryonic stage 12, RNA in situ)
- Rac2: (embryonic stage 11, RNA in situ); (embryonic stage 12, RNA in situ)
- RalGPS: (embryonic stage 11, RNA in situ); (embryonic stage 12, RNA in situ)
- RapGAP1: (embryonic stage 11, RNA in situ); (embryonic stage 12, RNA in situ)
- ras (raspberry): (embryonic stage 12, RNA in situ); (embryonic stage 11, RNA in situ)
- rau: (embryonic stage 11, RNA in situ); (embryonic stage 12, RNA in situ)
- Rbf: (embryonic stage 12, RNA in situ); (embryonic stage 11, RNA in situ)
- ReepA: (embryonic stage 12, RNA in situ); (embryonic stage 11, RNA in situ)
- REG: (embryonic stage 11, RNA in situ); (embryonic stage 12, RNA in situ)
- Reg-2: (embryonic stage 12, RNA in situ); (embryonic stage 11, RNA in situ)
- RFeSP: (embryonic stage 12, RNA in situ); (embryonic stage 11, RNA in situ)
- RhoGDI: (embryonic stage 12, RNA in situ); (embryonic stage 11, RNA in situ)
- rib: (embryonic stage 11, RNA in situ); (embryonic stage 12, RNA in situ)
- RnpS1: (embryonic stage 12, RNA in situ); (embryonic stage 11, RNA in situ)
- rols: (embryonic stage 11, RNA in situ); (embryonic stage 12, RNA in situ)
- row: (embryonic stage 11, RNA in situ); (embryonic stage 12, RNA in situ)
- RpL13A: (embryonic stage 12, RNA in situ); (embryonic stage 11, RNA in situ)
- Rrp5: (embryonic stage 11, RNA in situ); (embryonic stage 12, RNA in situ)
- rst: (embryonic stage 11, RNA in situ) PMID:11684659; (embryonic stage 10, RNA in situ) PMID:11684659; 2 more
- rump: (embryonic stage 12, RNA in situ); (embryonic stage 11, RNA in situ)
- RunxA: (embryonic stage 11, RNA in situ); (embryonic stage 12, RNA in situ)
- Sar1: (embryonic stage 12, RNA in situ); (embryonic stage 11, RNA in situ)
- scf: (embryonic stage 12, RNA in situ); (embryonic stage 11, RNA in situ)
- scramb2: (embryonic stage 12, RNA in situ); (embryonic stage 11, RNA in situ)
- Sdc: (embryonic stage 11, RNA in situ); (embryonic stage 12, RNA in situ)
- SdhA: (embryonic stage 11, RNA in situ); (embryonic stage 12, RNA in situ)
- SdhC: (embryonic stage 12, RNA in situ); (embryonic stage 11, RNA in situ)
- SelR: (embryonic stage 12, RNA in situ); (embryonic stage 11, RNA in situ)
- Septin2: (embryonic stage 11, RNA in situ); (embryonic stage 12, RNA in situ)
- Sf3b3: (embryonic stage 11, RNA in situ); (embryonic stage 12, RNA in situ)
- Sf3b6: (embryonic stage 12, RNA in situ); (embryonic stage 11, RNA in situ)
- side-III: (embryonic stage, RNA in situ) PMID:28829740
- sing: (embryonic stage 12, RNA in situ); (embryonic stage 11, RNA in situ)
- Sirt2: (embryonic stage 11, RNA in situ); (embryonic stage 12, RNA in situ)
- Sirup: (embryonic stage 11, RNA in situ); (embryonic stage 12, RNA in situ)
- slim: (embryonic stage 12, RNA in situ); (embryonic stage 11, RNA in situ)
- Smyd4-2: (embryonic stage 11, RNA in situ) PMID:18714374; (embryonic stage 12, RNA in situ); 1 more
- SmydA-1 (SET and MYND domain containing, arthropod-specific, member 1): (embryonic stage 12, RNA in situ); (embryonic stage 11, RNA in situ)
- sn: (embryonic stage 11, RNA in situ); (embryonic stage 12, RNA in situ)
- SP1173: (embryonic stage 12, RNA in situ); (embryonic stage 11, RNA in situ)
- spidey: (embryonic stage 11, RNA in situ); (embryonic stage 12, RNA in situ)
- spoon: (embryonic stage 12, RNA in situ); (embryonic stage 11, RNA in situ)
- sprt: (embryonic stage 11, RNA in situ); (embryonic stage 12, RNA in situ)
- Src64B: (embryonic stage 11, RNA in situ); (embryonic stage 12, RNA in situ)
- srl: (embryonic stage 11, RNA in situ); (embryonic stage 12, RNA in situ)
- stck: (embryonic stage 12, RNA in situ); (embryonic stage 11, RNA in situ)
- Stt3B: (embryonic stage 12, RNA in situ); (embryonic stage 11, RNA in situ)
- stumps: (embryonic stage 11, RNA in situ); (embryonic stage 12, RNA in situ)
- su(Hw): (embryonic stage 12, RNA in situ); (embryonic stage 11, RNA in situ)
- sug: (embryonic stage 12, RNA in situ); (embryonic stage 11, RNA in situ)
- Surf4: (embryonic stage 11, RNA in situ); (embryonic stage 12, RNA in situ)
- Tailor: (embryonic stage 12, RNA in situ); (embryonic stage 11, RNA in situ)
- tant: (embryonic stage 11, RNA in situ); (embryonic stage 12, RNA in situ)
- Tasp1: (embryonic stage 12, RNA in situ); (embryonic stage 11, RNA in situ)
- tey: (embryonic stage 11, RNA in situ); (embryonic stage 12, RNA in situ)
- ThrRS: (embryonic stage 12, RNA in situ); (embryonic stage 11, RNA in situ)
- ths: (embryonic stage 11, RNA in situ) PMID:15075295; (embryonic stage 13, RNA in situ) PMID:22609944
- Tif-IA: (embryonic stage 11, RNA in situ); (embryonic stage 12, RNA in situ)
- tin: (embryonic stage 12, RNA in situ); (embryonic stage 11, RNA in situ)
- tko: (embryonic stage 12, RNA in situ); (embryonic stage 11, RNA in situ)
- Tm1: (embryonic stage 12, RNA in situ); (embryonic stage 11, RNA in situ)
- Tom20: (embryonic stage 12, RNA in situ); (embryonic stage 11, RNA in situ)
- Tom40: (embryonic stage 11, RNA in situ); (embryonic stage 12, RNA in situ)
- TP53INP: (embryonic stage 11, RNA in situ); (embryonic stage 12, RNA in situ)
- Tre1: (embryonic stage 11, RNA in situ); (embryonic stage 12, RNA in situ)
- Trl: (embryonic stage 11, RNA in situ); (embryonic stage 12, RNA in situ)
- Trm1: (embryonic stage 12, RNA in situ); (embryonic stage 11, RNA in situ)
- Trmt6 (tRNA methyltransferase 6 non-catalytic subunit): (embryonic stage 12, RNA in situ); (embryonic stage 11, RNA in situ)
- Tsp96F: (embryonic stage 11, RNA in situ); (embryonic stage 12, RNA in situ)
- Ttd14: (embryonic stage 11, RNA in situ); (embryonic stage 12, RNA in situ)
- ttm50: (embryonic stage 11, RNA in situ); (embryonic stage 12, RNA in situ)
- twi: (embryonic stage 11, RNA in situ); (embryonic stage 12, RNA in situ)
- tx: (embryonic stage 11, RNA in situ); (embryonic stage 12, RNA in situ)
- Ube4A: (embryonic stage 11, RNA in situ); (embryonic stage 12, RNA in situ)
- Ugt37D1: (embryonic stage 12, RNA in situ); (embryonic stage 11, RNA in situ)
- Unc-115a: (embryonic stage 12, RNA in situ); (embryonic stage 11, RNA in situ)
- Unc-115b: (embryonic stage 12, RNA in situ); (embryonic stage 11, RNA in situ)
- und: (embryonic stage 11, RNA in situ); (embryonic stage 12, RNA in situ)
- UQCR-C2 (Ubiquinol-cytochrome c reductase core protein 2): (embryonic stage 11, RNA in situ); (embryonic stage 12, RNA in situ)
- vig: (embryonic stage 12, RNA in situ); (embryonic stage 11, RNA in situ)
- vimar: (embryonic stage 12, RNA in situ); (embryonic stage 11, RNA in situ)
- Vrp1: (embryonic stage 11, RNA in situ); (embryonic stage 12, RNA in situ)
- wal: (embryonic stage 11, RNA in situ); (embryonic stage 12, RNA in situ)
- wcd: (embryonic stage 11, RNA in situ); (embryonic stage 12, RNA in situ)
- wg: (embryonic stage 11, RNA in situ); (embryonic stage 12, RNA in situ)
- wgn: (embryonic stage 11, RNA in situ); (embryonic stage 12, RNA in situ)
- wls: (embryonic stage 12, RNA in situ); (embryonic stage 11, RNA in situ)
- yuri (yuri gagarin): (embryonic stage 11, RNA in situ); (embryonic stage 12, RNA in situ)
- zf30C: (embryonic stage 12, RNA in situ); (embryonic stage 11, RNA in situ)
- Zmynd8: (embryonic stage 11, RNA in situ); (embryonic stage 12, RNA in situ)

Further genes annotated to more specific terms (60):
- CG3808 (uncharacterized protein)
- RhoGAP19D (Rho GTPase activating protein at 19D)
- Delta (delta)
- CG32500 (uncharacterized protein)
- Amnionless (amnionless)
- Noc1 (Nucleolar complex protein 1)
- aos (argos)
- rl (rolled)
- RasGAP1 (Ras GTPase activating protein 1)
- Con (Connectin)
- cpo (couch potato)
- CG8526 (uncharacterized protein)
- Tm2 (Tropomyosin 2)
- Noc2 (Nucleolar complex protein 2)
- CG10462 (uncharacterized protein)
- mew (multiple edematous wings)
- CG3434 (uncharacterized protein)
- CG4619 (uncharacterized protein)
- AdamTS-A (ADAM metallopeptidase with thrombospondin type 1 motif A)
- Vha68-1 (Vacuolar H[+] ATPase 68kD subunit 1)
- CG32857 (uncharacterized protein)
- PH4alphaSG1 (prolyl-4-hydroxylase-alpha SG1)
- moody (moody)
- croc (crocodile)
- CG33502 (uncharacterized protein)
- acj6 (abnormal chemosensory jump 6)
- U3-55K (U3 small nuclear riboprotein factor 55K)
- CG5641 (uncharacterized protein)
- kon (kon-tiki)
- VhaSFD (Vacuolar H[+]-ATPase SFD subunit)
- CG9799 (uncharacterized protein)
- CG4882 (uncharacterized protein)
- CG3224 (uncharacterized protein)
- Rs1 (Rs1)
- Phb2 (Prohibitin 2)
- robo1 (roundabout 1)
- puc (puckered)
- Dg (Dystroglycan)
- Pdss2 (Decaprenyl diphosphate synthase subunit 2)
- rept (reptin)
- Gyc76C (Guanylyl cyclase at 76C)
- CG8064 (uncharacterized protein)
- Cf2 (Chorion factor 2)
- Hand (hand)
- bwa (brain washing)
- Lmx1a (LIM homeobox transcription factor 1 alpha)
- Wnt4 (Wnt oncogene analog 4)
- Sox14 (Sox box protein 14)
- sli (slit)
- Dp (DP transcription factor)
- robo2 (roundabout 2)
- eya (eyes absent)
- Nep2 (Neprilysin 2)
- Hsdl2 (Hydroxysteroid dehydrogenase like 2)
- CG32369 (uncharacterized protein)
- Rbpn-5 (Rabaptin-5)
- byn (brachyenteron)
- CG3625 (uncharacterized protein)
- Tsp (Thrombospondin)
- CG3663 (uncharacterized protein)

Structure: trunk visceral muscle primordium
Primordium that is derived from the trunk mesoderm and produces larval visceral musculature (Campos-Ortega and Hartenstein, 1997). This produces all of the visceral muscle except for that of the esophagus (Campos-Ortega and Hartenstein, 1997; de Velasco et al., 2006).
Identifier: FBbt:00005519
Parent terms: is a primordium; is a visceral trunk mesoderm derivative
Child terms with annotated genes: longitudinal trunk visceral muscle primordium (127); circular trunk visceral muscle primordium (22)
